Organism: Mus musculus
Source: miEAA, miRBase Seed family mature

microRNAs (1):
- mmu-miR-344b-3p

microRNA set: AUUUAGC
